# eukaryotic translation initiation factor 2alpha kinase activity

Organism: Homo sapiens
Source: Gene Ontology annotations
Aspect: molecular function
Evidence codes: IBA biological aspect of ancestor; IDA direct assay; IEA electronic annotation; IMP mutant phenotype; ISS sequence or structural similarity; TAS traceable author statement

Catalysis of the reaction: ATP + [eukaryotic translation initiation factor 2 alpha subunit] = ADP + [eukaryotic translation initiation factor 2 alpha subunit] phosphate.

Genes annotated directly (4):
- EIF2AK3 (eukaryotic translation initiation factor 2 alpha kinase 3): enables, IDA PMID:10026192; IDA PMID:10677345; IDA PMID:11907036; IMP PMID:12086964; 6 more
- EIF2AK2 (eukaryotic translation initiation factor 2 alpha kinase 2): enables, TAS PMID:10866685; IMP PMID:25329545; IBA
- EIF2AK1 (eukaryotic translation initiation factor 2 alpha kinase 1): enables, IDA PMID:11036079; IDA PMID:32132706; IDA PMID:32132707; IDA PMID:37550454; 2 more
- EIF2AK4 (eukaryotic translation initiation factor 2 alpha kinase 4): enables, IMP PMID:25329545; IEA; ISS; IBA; 1 more

Identifier: GO:0004694
Parent terms: is a protein serine/threonine kinase activity
